Organism: Homo sapiens
Source: DGIdb

Targets (4):
- ABCC9 (ATP binding cassette subfamily C member 9): potentiator; ChEMBL
- KCNJ8 (potassium inwardly rectifying channel subfamily J member 8): potentiator; ChEMBL
- KCNJ11 (potassium inwardly rectifying channel subfamily J member 11): potentiator; ChEMBL
- ABCC8 (ATP binding cassette subfamily C member 8): potentiator; ChEMBL

Compound: NAMINIDIL
